Organism: Homo sapiens
Source: Rat Genome Database disease ontology annotations
Further genes annotated only to more specific terms: 1210
Evidence codes: EXP inferred from experiment; IAGP association of genotype and phenotype

Genes annotated directly (4):
- CYGB (cytoglobin): EXP from CTD PMID:16825958
- KIF5A (kinesin family member 5A): IAGP from ClinVar PMID:25741868
- NGB (neuroglobin): EXP from CTD PMID:16825958
- FTL (ferritin light chain): EXP from CTD PMID:16825958

Disease: Nervous System Heredodegenerative Disorders
Inherited disorders characterized by progressive atrophy and dysfunction of anatomically or physiologically related neurologic systems.
Identifier: DOID:9001196
Synonyms: Degenerative Disease, Nervous System, Hereditary; Degenerative Hereditary Disorders, Nervous System; Hereditary Neurodegenerative Disease; Hereditary Neurodegenerative Diseases; INHERITED NEURODEGENERATIVE DISORDER; Nervous System Degenerative Hereditary Diseases
Parent terms: is a neurodegenerative disease; is a genetic disease
Child terms with annotated genes: hereditary sensory and autonomic neuropathy (24); neuroacanthocytosis (3); familial encephalopathy with neuroserpin inclusion bodies (2); childhood spinal muscular atrophy (11); Kennedy's disease (2); spinal muscular atrophy with lower extremity predominant (4); mitochondrial DNA depletion syndrome 6 (1); Huntington's disease-like 2 (1); PCWH syndrome (2); neurogenic scapuloperoneal syndrome Kaeser type (1); Gilles de la Tourette syndrome (14); myotonic dystrophy type 1 (5); Huntington's disease (149); tuberous sclerosis (11); neuronal ceroid lipofuscinosis (35); myotonia congenita (4); motor peripheral neuropathy (453); Cockayne syndrome (10); Lafora disease (2); Unverricht-Lundborg syndrome (2); Canavan disease (5); pantothenate kinase-associated neurodegeneration (5); Gerstmann-Straussler-Scheinker syndrome (1); Alexander disease (1); neurofibromatosis (22); Wilson disease (45); Familial Partial Lipodystrophy Type 7 (1); Familial Amyloid Polyneuropathies (9); Progressive Psychomotor Deterioration (2); Spongiform Encephalopathy with Neuropsychiatric Features (1); Hereditary Optic Atrophies (65); X-Linked Intellectual Developmental Disorders (170); Huntington's Disease-Like Syndrome (1); Leukoencephalomyelopathy (1); Dystonia Musculorum Deformans (4); Hereditary Central Nervous System Demyelinating Diseases (55); primary cerebellar degeneration (347)
